# endometrial stromal sarcoma

Organism: Homo sapiens
Source: Harmonizome dataset DISEASES Text-mining Gene-Disease Association Evidence Scores
Set type: disease
Association: gene-disease associations from automated text-mining of biomedical literature
Measurement: association by text-mining

Genes (157):
JAZF1, SUZ12, NUTM2A, PARVA, YWHAE, MEAF6, NUTM2B, CALD1, PHF1, EZHIP, ZC3H7B, MBTD1, PGR, ESR1, SRMS, MTF2, POLI, SMARCA1, PSG6, SOCS4, PCBP2, SLC7A10, HNRNPDL, ITM2A, HNRNPC,
ASF1A, SRSF3, BCOR, ENOX2, CHAF1A, PMCH, HNRNPA1, CHRM5, CLEC18C, NAV2, SOCS2, CLEC18A, SARNP, SIGLEC10, PSG5, NACC1, NPW, HNRNPF, HNRNPH1, FLI1, WWP2, LSS, CHRM4, GALNT1, IVL,
JPH2, ECEL1, GRB14, U2AF2, CD34, FGA, CTDSP2, ITGB5, CCND1, MB, HNRNPL, AMELY, EFNB3, TP53, RAB23, AMELX, NXN, HCN4, ELOB, PFAS, HDAC7, ELOC, MIB1, TCEA1, EIF4G2,
RBP2, DMRTA1, PLOD2, BPIFA1, KRT8, SMARCB1, TP63, CDKN2A, OSMR, SMARCA4, IFITM1, SMARCA2, TLE1, KIT, SCG2, ATF2, KRT4, CHMP2A, LIMK1, SLC22A8, HRH3, PLAG1, CHST14, CRABP2, EPAS1,
ITGA2, LIFR, BMP2K, NDUFS2, HHAT, HNRNPK, CLEC3B, MYOG, HSPB8, HDAC9, SFRP4, SOCS3, MATN3, FLNB, FXYD1, KCNJ13, ARPP21, ACOT7, RHOB, USF2, UBR5, PTGER4, SACS, COL4A1, CD38,
PPP4C, HBA1, TFRC, SSX1, OXTR, ENO2, PTPRC, GCGR, UNG, HBA2, MGP, LBP, HSPB1, KRT16, WT1, PCNA, PTEN, TCF4, EFS, SS18, BMP2, ESD, ANO1, ROCK1P1, WIPF2,
CLEC3A, RER1, CDKN1A, CLEC2B, RRM2, TFF1, CCL7
